Organism: Drosophila melanogaster
Source: Gene Ontology annotations
Aspect: molecular function
Evidence codes: IBA biological aspect of ancestor; IPI physical interaction

Genes annotated directly (5):
- crb (crumbs): enables, IPI with aPKC PMID:15302858
- Patj (patj): enables, IPI with aPKC PMID:15302858
- PICK1: enables, IBA
- Rack1: enables, IBA
- ref(2)P (refractory to sigma P): enables, IBA

GO term: protein kinase C binding
Binding to protein kinase C.
Identifier: GO:0005080
Synonyms: PKC alpha binding; PKC binding; PKC delta binding; PKC eta binding
Parent terms: is a protein kinase binding
